Phenotype: abnormal abdominal wall morphology
Species: Mus musculus
Database: Mouse Genome Informatics, Mammalian Phenotype annotations of single-gene genotypes
Description: any structural anomaly of the margins that enclose the abdominal cavity; the major part is muscular but also includes skin, subcutaneous fat, fascia and the parietal peritoneum
Identifier: MP:0003257
Parent terms: is a abnormal body wall morphology
Child terms with annotated genes: herniated abdominal wall (25); omphalocele (57); abnormal peritoneum morphology (4); thoracoabdominoschisis (4)

Genes whose perturbation gives this phenotype (16):
- Arfgef2 (ARF guanine nucleotide exchange factor 2): Arfgef2<tm1Itl>/Arfgef2<+> PMID:22956851; Arfgef2<tm1Itl>/Arfgef2<tm1Itl> PMID:22956851
- Ifng (interferon gamma): Ifng<tm1Yiw>/Ifng<tm1Yiw> PMID:9765476
- Calu (calumenin): Calu<em1(IMPC)Tcp>/Calu<em1(IMPC)Tcp>
- Tcf15 (transcription factor 15): Tcf15<tm1Eno>/Tcf15<tm1Eno> PMID:8955271
- Hoxb (homeobox B cluster): Hoxb<tm1Brd>/Hoxb<tm1Brd> PMID:10885747
- Mbd4 (methyl-CpG binding domain protein 4): Mbd4/Ift122<tm1Abc>/Mbd4/Ift122<tm1Abc> PMID:19000668
- Grhl2 (grainyhead like transcription factor 2): Grhl2<em1(IMPC)Mbp>/Grhl2<em1(IMPC)Mbp>
- Ift122 (intraflagellar transport 122): Mbd4/Ift122<tm1Abc>/Mbd4/Ift122<tm1Abc> PMID:19000668
- Trp63 (transformation related protein 63): Trp63<tm2Brd>/Trp63<tm2Brd> PMID:17079275
- Pls3 (plastin 3 (T-isoform)): Pls3<em1Bult>/Pls3<em1Bult> PMID:37751738; Pls3<em1Bult>/Y PMID:37751738
- Slc12a5 (solute carrier family 12, member 5): Slc12a5<tm1Tjj>/Slc12a5<tm1Tjj> PMID:11395011
- Amt (aminomethyltransferase): Amt<em1(IMPC)Tcp>/Amt<em1(IMPC)Tcp>
- Cdkn1c (cyclin dependent kinase inhibitor 1C): Cdkn1c<tm1.1(Cdkn1b*)Kei>/Cdkn1c<+> PMID:19276117; Cdkn1c<tm1Kat>/Cdkn1c<+> PMID:19276117
- Hoxb4 (homeobox B4): Hoxb4<tm1Nrm>/Hoxb4<tm1Nrm> PMID:11518511
- Irx1 (Iroquois homeobox 1): Irx1<tm1.1(KOMP)Vlcg>/Irx1<tm1.1(KOMP)Vlcg>
- Alx4 (aristaless-like homeobox 4): Alx4<M1Yzcm>/Alx4<M1Yzcm> PMID:23979902

Further genes annotated to more specific terms (73):
- Igf2 (insulin-like growth factor 2)
- Carm1 (coactivator-associated arginine methyltransferase 1)
- b2b2362Clo
- Gdf11 (growth differentiation factor 11)
- Atxn1l (ataxin 1-like)
- Specc1l (sperm antigen with calponin homology and coiled-coil domains 1-like)
- Mks1 (MKS transition zone complex subunit 1)
- Pdgfra (platelet derived growth factor receptor, alpha polypeptide)
- Il6st (interleukin 6 signal transducer)
- Lrp2 (low density lipoprotein receptor-related protein 2)
- hlb550
- Calr (calreticulin)
- m12Bei
- Map3k4 (mitogen-activated protein kinase kinase kinase 4)
- Ift140 (intraflagellar transport 140)
- Lrp1 (low density lipoprotein receptor-related protein 1)
- b2b2362.2Clo
- Vangl2 (VANGL planar cell polarity 2)
- Ptk7 (PTK7 protein tyrosine kinase 7)
- Slc32a1 (solute carrier family 32 (GABA vesicular transporter), member 1)
- Marcks (myristoylated alanine rich protein kinase C substrate)
- Trip11 (thyroid hormone receptor interactor 11)
- Sec24b (SEC24 homolog B, COPII coat complex component)
- Bmp2 (bone morphogenetic protein 2)
- Lncpint (long non-protein coding RNA, Trp53 induced transcript)
- Ndst1 (N-deacetylase/N-sulfotransferase (heparan glucosaminyl) 1)
- Msh5 (mutS homolog 5)
- Msx1 (msh homeobox 1)
- Tfap2a (transcription factor AP-2, alpha)
- Megf8 (multiple EGF-like-domains 8)
- Lpar4 (lysophosphatidic acid receptor 4)
- Ryr1 (ryanodine receptor 1, skeletal muscle)
- Gli3 (GLI-Kruppel family member GLI3)
- Arhgap35 (Rho GTPase activating protein 35)
- Ahdc1 (AT hook, DNA binding motif, containing 1)
- Tmem216 (transmembrane protein 216)
- Gldc (glycine decarboxylase)
- Ift25 (intraflagellar transport 25)
- Rock1 (Rho-associated coiled-coil containing protein kinase 1)
- Slc27a4 (solute carrier family 27 (fatty acid transporter), member 4)
- Myh10 (myosin, heavy polypeptide 10, non-muscle)
- Chuk (conserved helix-loop-helix ubiquitous kinase)
- Aip (aryl-hydrocarbon receptor-interacting protein)
- Nat8f5 (N-acetyltransferase 8 (GCN5-related) family member 5)
- Sox11 (SRY (sex determining region Y)-box 11)
- Bmp1 (bone morphogenetic protein 1)
- Rpl38 (ribosomal protein L38)
- Foxc1 (forkhead box C1)
- Ptch1 (patched 1)
- Mab21l2 (mab-21-like 2)
- Cyp26a1 (cytochrome P450, family 26, subfamily a, polypeptide 1)
- Fendrr (Foxf1 adjacent non-coding developmental regulatory RNA)
- Flna (filamin, alpha)
- Pcsk5 (proprotein convertase subtilisin/kexin type 5)
- Luzp1 (leucine zipper protein 1)
- Pitx2 (paired-like homeodomain transcription factor 2)
- b2b2588Clo
- Psen1 (presenilin 1)
- Aebp1 (AE binding protein 1)
- Slit3 (slit guidance ligand 3)
- Bmp4 (bone morphogenetic protein 4)
- Scrib (scribbled planar cell polarity)
- hubb (hyper-unconjugated bilirubinemia)
- Ccp110 (centriolar coiled coil protein 110)
- Podxl (podocalyxin-like)
- Efemp1 (epidermal growth factor-containing fibulin-like extracellular matrix protein 1)
- b2b1625Clo
- Cald1 (caldesmon 1)
- Ift27 (intraflagellar transport 27)
- Hoxa10 (homeobox A10)
- Efnb1 (ephrin B1)
- Nuak1 (NUAK family, SNF1-like kinase, 1)
- Runx1t1 (RUNX1 translocation partner 1)
